# MAX C2C12 MM9

Organism: Mus musculus (genes given as human orthologs)
Source: ChEA3, ENCODE ChIP-seq library
Content: genes bound by the factor in one ENCODE ChIP-seq experiment

Putative targets (1783):
PARPBP, ZGPAT, BORA, TBC1D2, MIX23, DNAJA3, TARBP2, MCM6, MKKS, ID1, A4GALT, TGFB3, GEMIN6, AGK, PES1, CEBPZ, CDCA5, TWNK, TVP23B, ESCO1, NDUFAF7, IARS1, CTPS1, NSF, TIPRL,
TBCCD1, METTL1, DYNC1LI2, SNX15, ABCF2, ARMC9, NIT2, INTS1, PSAP, STX12, TXLNA, USP36, RECQL, PRPF40A, FARSA, ZSCAN12, NRAS, POLR3K, MANBAL, POLR3H, CTH, MRPL20, CHRNA1, DUS2, DNA2,
BRCA2, TUBG1, HAUS4, WDR81, THBD, IDH1, APEX1, ADPRH, SMC1A, XRCC6, SNORA17A, METTL25, UTP6, MRPS9, AHCYL1, MSH6, DYNLT2B, AIMP1, NDOR1, AKAP10, USO1, POLR2E, MEIS1, CCDC117, LRPPRC,
CIRSR, DDX56, ATM, LASP1, BIRC5, MED21, FDXR, ACBD5, NCBP2, MAFK, PEX2, MMACHC, POLI, NXT1, CLINT1, CLEC2D, GSPT1, SLC25A40, RNASEH2A, MEPCE, ZBTB9, NUTF2, KANSL2, PIP4K2A, NHLRC3,
GRPEL2, SESN1, SFT2D2, AKAP8, MED22, ENGASE, JOSD2, TMEM179B, CALM1, KDELR2, CCDC62, LGALS9, NAXE, SEC13, GOLGA1, MOB1B, HADHA, PER1, DYRK3, SKP2, NUAK2, TOP3A, CENPF, NARS1, MYO19,
PAIP2, RPUSD2, PMPCA, HMGCL, SLF2, SNAP23, SKP1, CHTF8, SNORD12, ZFP90, EXOSC4, ZC3H13, MTMR6, TBC1D15, KIFC1, SIRT6, KCTD5, RABGGTB, ORC4, TENT4B, SOD1, CBX6, NUP133, BET1L, RDH13,
TBC1D7, P3H4, ERCC3, RBAK, GNL2, MRPL40, FLCN, HYOU1, KDM1A, GATB, KCNK5, FAM32A, TRMT1, RPL7L1, ANKFY1, TACO1, UBALD1, AK2, RFC5, NOP14, HAUS6, SLC3A2, TIMM22, MDN1, RPS23,
PLOD3, CCNY, CDK7, COQ10B, LARP7, RMI2, PSMD3, LIMA1, PPP1R15B, TMPPE, POMT1, MMADHC, BRD8, ABCC1, GANAB, MRPL28, HIGD2A, CAD, FMNL3, PMS2, CSTF2T, CALR3, CSDE1, ERCC6L2, TMEM63A,
ASB1, DGCR8, YLPM1, SMYD5, POLR3E, NFKBIL1, DIS3, AFG1L, THG1L, FHOD1, HPS5, MAPK1IP1L, TBL3, DROSHA, SELENOW, KLHL28, DAP, POLR1B, BIN3, NOA1, TCAM1P, MPDZ, PPCDC, OSBPL1A, RWDD1,
ETF1, BAG5, ZC3H11A, TMEM208, PTS, IFT20, WDR73, MYH10, PSMG1, YIF1B, LIPT1, SURF6, GZF1, UGGT2, PYCR2, CITED2, CYB5B, DDX49, ATP6V0D1, MYO5A, TMEM132A, DCAF12, RPL32, SRP19, ENTPD6,
LEMD2, MCTS2, ARMC7, FAM168B, MRPL16, THUMPD3, AQP5, COMMD5, TASP1, NCOA4, XPO4, CCDC85B, MIPOL1, SAC3D1, MYBL2, UVSSA, COX18, SNHG6, HINT3, RPAP1, EXOSC1, EVA1C, NDUFA7, WRAP53, ASB6,
API5, DPH1, ATP6V1C1, PLK2, NFS1, ZC3H10, TRIO, CCNL1, KBTBD4, GFOD2, EIF2B1, CNPY2, CEP83, LTV1, HMGXB4, ADPGK, MINPP1, MFSD1, CCDC88A, PANK2, SLC38A2, INTS3, MRPL21, NOTCH2, VPS51,
SCO2, YAE1, TNFAIP1, EIF2S2, TBC1D25, MARS2, NAA10, DDX11, CDCA4, BRF2, SLC4A8, RBM8A, GTF2F2, MCFD2, ERLIN2, DSCC1, GAA, EPG5, ESYT2, PSMG2, MAPK1, LTA4H, MIMS1, VAPA, RUNX1,
ALKBH5, GGCT, SRP68, BCS1L, SH3GL1, CPQ, RPL23, LMF1, POLR2M, COA7, DEPTOR, UPF3A, MRPS31, MAN2C1, EIF3L, PRELID3B, TXNIP, FAM120B, EIF2B5, PUS1, EID1, ATG4C, RMDN1, SWI5, USP1,
AP2A2, ENTR1, HACL2, GABPB2, INTS5, ASPH, SNRNP200, NAF1, UBE2I, ZDHHC1, GPATCH8, CLHC1, POLR2F, RAD51C, MRPL30, CNPY3, MTHFD1L, TIMCC, RBM4B, CHCHD1, MRPS33, PTGES2, MAGI1, SLC33A1, SASS6,
ILF2, HDHD2, ZNHIT3, SFPQ, PREP, PDK4, MFHAS1, TSR2, MCOLN1, WDHD1, EIF3E, PDRG1, PNPLA7, TUBD1, ODAD4, DDX28, DDX17, UTP25, LAP3, ZZZ3, MRPL15, AUP1, HMOX1, EIF3H, ZCCHC7,
PSMD5, SCRN3, PRPF6, NDUFAF5, IFI35, DNAAF10, CDK1, TIMM10, TTBK2, MCM5, RRP7A, EIF2B3, DNAJC9, CHERP, PSPH, ARPC3, FITM2, REXO4, SEH1L, HSP90AA1, RPS28, SFXN1, NDUFS4, CIAO2B, MTPAP,
AP5Z1, RPS26, ANKRD40, ACADVL, GORASP1, SLC29A2, MRPS18A, CDK2AP2, CATSPER2, NUP43, RNF126, RPS19, UTP3, HLF, YWHAQ, DHX37, FGD6, TST, DISP2, ATXN7L1, SLC25A26, SUN2, SHLD2, PPP3CC, EP400,
EDA2R, SIRT1, HNRNPK, DGKZ, SMC2, DCAF10, MYSM1, PRCC, HGH1, CYP51A1, IRF2BPL, NRDE2, MKNK1, GTF2H3, TBCEL, COX16, LAPTM4B, TPX2, RGCC, TEFM, EME2, GET4, HOXC11, PMS1, GDPGP1,
MTX2, TUBGCP4, PNPT1, CENPT, DLG1, RBM17, TOE1, NUP85, IFRD2, EPS15L1, AAAS, ATP5F1E, PPP2R3C, FDXACB1, MRPS18C, CDC42, FNTB, COPS4, NFX1, EEF1D, ZDHHC3, IMMT, GNB1L, ATP13A1, GADD45B,
TYMS, EIF4A1, MRM1, SCRIB, EXOSC2, FBXL9P, AATF, STARD6, WDR26, PDXK, TEN1, LSM7, HINFP, TMEM97, MICU2, SLC6A6, CNOT6, SERP1, MRPS2, ZBTB25, MRPS5, DCP1A, ALDH18A1, RNF157, AP1M1,
SAMM50, FHL2, CINP, GET1, ZSCAN29, LFNG, SLC30A5, U2AF1, UCHL3, SNRNP25, ALG12, ARHGAP11A, ANKRD26, CKAP4, OLA1, KPNA3, PCNT, DUSP2, RELA, CERS5, KATNBL1, TBK1, USPL1, D2HGDH, BCAS2,
YIPF2, MLYCD, PPAN, NSMCE2, RPS14, MORC3, DHRS11, RPL30, CMSS1, TTC4, ATP6V1H, CCN1, USP47, EFTUD2, NUDCD3, DRG2, ACTR6, MET, TMX1, ULK2, SNX18, VPS11, EIF4G1, NFKBIZ, NCBP1,
PARP1, TBCD, DDX20, IKZF5, TTLL12, MRPL44, RCC2, PHF5A, NUP42, ID3, HEATR1, RAD18, CFAP20, KPNA6, NASP, CHCHD6, CMTR2, GMPR2, GNPAT, METTL8, CDC40, GSTO1, MMAA, TCERG1, THAP4,
CLCN6, NFIB, PUM2, ADSL, RAF1, VGF, RAD51AP1, GEMIN2, STRADA, NUBP1, IBA57, HAUS8, ARFGAP3, TRPC4AP, LMBR1, SNRNP48, ACO2, DNPEP, CCS, NUP155, SRP14, DDX55, COX7A2L, RARS1, APBB3,
NCAPG2, SLC39A11, ZNRD2, AMACR, HELQ, ECI1, PRKAB1, SNHG5, EIF2B4, IST1, HK2, GINS3, PSMD9, NUP54, BAX, SEC23IP, ANKLE2, NME6, HSPD1, DYM, POLG2, TRAPPC5, MYL6B, PPIL4, QTRT1,
EEF2K, ZFP41, SLC61A1, RIOK2, BNIP1, RBM34, RPL26, COPS8, TRA2A, VMP1, CIAO2A, ASPSCR1, CNBP, ANAPC5, TLE3, SCAMP3, MTIF2, PIP4P2, RUVBL2, RPS6, IPO4, NDUFS3, GORASP2, GPN3, FKBP3,
DOCK1, TSTD2, SDC4, PCNA, COX5A, PUSL1, VWA1, RRM2B, KXD1, PAICS, PHYKPL, UTP23, BBS5, LMBR1L, GALNT11, RND1, NVL, PRDX3, TSKU, TK1, SLC39A14, SLC7A6, SRXN1, SLX1B, NOC3L,
ATP5MC3, TMEM101, MAP3K14, KLHL27, TGIF2, FKBP7, UPRT, MED27, SPPL2A, INO80B, DPY19L4, ATG3, MTCH2, STK35, DDX27, PRIM1, SETD4, TPST2, ROPN1L, WDR36, CREBRF, TSACC, ATP5MC1, CHCHD5, PPWD1,
PIGT, ALPK1, ERCC6, MCRS1, ERBB2, ESF1, GUK1, NUDT8, TOGARAM1, EDEM2, SEPTIN2, ABCB6, ZDHHC24, CISD1, SNX5, UTP15, CTIF, DPH2, UBAC2, SNRPA, NDUFAF4, PNPO, NDUFB9, AGPAT4, MRM3,
ERI1, COPS7B, DCTN2, EXT2, MOB1A, LONP1, RPS8, RHOA, ABRACL, FAM171A1, RPL37, MTF2, ARHGAP1, TRNAU1AP, THOC1, UBA52, USP8, CDK4, TRUB2, DNAJB4, ANKRD37, XPC, C1D, IDUA, SELENOK,
DUSP18, ZDHHC17, PRDX2, DHPS, DSN1, UHRF1, CHAF1B, DEGS1, NUPR1, ARHGAP18, MIEF2, MRPL45, MYO10, HM13, FARSB, ZSWIM3, AASDH, PI4KB, SAFB, COA8, IMPDH1, DOHH, PTPN22, TMEM80, NTAQ1,
ERAL1, ABHD14A, RANGAP1, RNMT, CEP68, MITF, PIGW, PIGU, WDR74, VPS4B, POLR1F, YWHAH, ODC1, PTDSS1, B3GAT3, UCK1, ZC3H7A, COX15, DNPH1, RAB10, RPL31, NUP93, METTL13, ATXN7L3B, MCM2,
UTP4, TMCO1, SURF2, RPN1, P4HA2, RPA1, TTC21A, NT5C, NAPG, FASTKD2, RPL35, EIF4A3, PUS3, TSLIG3A, TIGD2, DYNC2I2, PCBP3, GTPBP4, BHLHE40, GPAM, THRAP3, SNORD49B, NDUFA5, COQ8A, NUF2,
NDC80, ESPL1, THAP11, COXFA4, SELENOF, PSMD1, NCEH1, ALKBH7, CEP41, ASB3, CHN2, NFAT5, CPPED1, PBK, MRPL52, CDCA2, ASCC3, AP1G1, VCPKMT, SNRNP27, IER5L, CDK5RAP3, ZFP28, LEKR1, RUVBL1,
KDSR, NABP2, SSBP1, POLR3B, POLA1, RAI14, NOL10, CXCL10, MARCHF8, NEK9, GPX1, TPD52L2, SLC25A1, APPL2, SF3B2, DCAKD, PARK7, MIEF1, NUDT6, ADORA2B, SEC24C, DDHD2, LMAN2, EPRS1, BCAP29,
WDR76, ENTPD4, CUTC, EIF2S1, ANLN, TMEM175, TPK1, CCDC15, RPL36A, PPP1R8, PPP4R3B, PIH1D2, VKORC1, SPTAN1, TAOK2, FAU, H4C16, PLEKHJ1, MTMR12, SLC10A3, ABRAXAS1, SLC35B2, CREBL2, MACROD1, MT2A,
RAD54B, FAF1, NAA60, TMEM106C, NSUN2, MIEN1, TNFRSF21, SLC16A1, WDR75, GRK4, UBQLN1, PPIL3, BSG, DUSP11, PAFAH2, MRPL1, CCDC57, RRM1, CRLS1, GLIPR2, VPS50, RCC1L, TBCB, ANAPC15, KLF5,
POLR2I, ABHD16A, RPS10, HERPUD2, NTMT1, RMRP, RCL1, PTK2, GRAMD4, RRN3, CASP7, HDHD3, CGREF1, SNRPC, FNIP2, RTN4IP1, RAPSN, PTGS2, MARK2, ERCC5, TSPAN15, EIF4E, LAMTOR1, TTC27, WDR25,
RPS20, DAPK3, E2F5, ATIC, HEY2, AFMID, TSPAN5, SUCLG1, OIP5, GSTCD, EEFSEC, S100A13, FOCAD, RPS15, CNOT8, IZUMO4, TCTN3, SERF2, KRTCAP2, SDHAF1, POLR1HASP, FPGS, IDH2, ATF7, PTGR2,
NFE2L1, DHX9, RRP1, ATP5F1D, DOP1A, MRPL35, RMND1, MOB3A, CCNE2, GSTP1, DIMT1, DNAJC2, UBTD2, POP7, LZTFL1, SMCR8, MIR206, NHP2, PSMA5, SIVA1, PUS7, QRSL1, PITRM1, NAGPA, TPR,
TXN2, DDX42, PARN, ORMDL1, CLCN3, GLYR1, HAUS2, ZBTB49, NDUFAF2, RIN1, SENP5, ALDH9A1, ISY1, SLC38A10, HNRNPAB, SEPTIN7, TFIP11, C1QBP, CLUH, ARMC1, SCAF1, ADAM17, FIGNL1, PER3, PSMB10,
ISCU, ARHGAP12, PLA2G12A, MRPL58, DUS1L, ORC5, GOSR1, SRFBP1, POLA2, PIP5K1C, SOWAHC, NPRL3, CWC22, IER2, GALK1, POP1, KPNB1, DPP8, GOLGA5, NPR3, BRD2, SMIM7, TLE1, GTF2IRD2, ATP1A1,
RARS2, CDC37L1, LMBRD2, WBP1, KIDINS220, PARP6, UBE3D, TRMT5, TRIT1, BTF3L4, DUT, DMAC2, ALG2, WSB1, XPNPEP3, DMAC2L, TELO2, EXOSC6, LNPEP, CEP192, OSTM1, ILF3, TSEN2, CIAO1, ZBTB24,
MICU1, ADK, PTPRS, NDUFV1, SSRP1, RSL1D1, FKBP1A, SPECC1L, RASAL2, DDX18, SERPINE1, MTHFD2L, PURA, HNRNPH1, MTBP, FLNB, USP6NL, INCENP, POLR1G, ACTR10, SMARCA2, NSRP1, CKS2, RECQL4, EID2B,
NOM1, UBL7, SPTSSA, MED23, MRPL11, RRP15, BABAM2, SCAF8, ZMPSTE24, TRMT10C, RFLNB, TRIOBP, TMA16, SLX9, CS, POGK, XRRA1, YWHAE, JMY, MTERF3, PDCD2, WDR7, LOXL1, TSFM, ALG11,
PCYT2, NIP7, WDR89, TMEM169, PHF7, DCTN4, MAPKAPK5, CCDC86, SGTA, POLR3D, HSPBAP1, OBI1, SENP1, COA3, CNOT9, TOMM22, SLC4A11, UTP20, DFFB, CHMP7, ANO6, TTC8, DYRK1B, GFM1, ACAT1,
SAP30BP, SNN, GCHFR, NAGLU, LSM4, SF3A2, BCL7B, ARFGAP1, DDX46, VMA12, LONRF1, SERINC1, EMC8, SLC25A33, PTRHD1, BOD1L1, FAM53A, ACADSB, ZC3HAV1L, DERL1, MYH9, LSG1, MPZL1, SLC33A2, VGLL4,
PTRH2, ATP5IF1, VTI1B, LETM2, DIDO1, ECD, MKRN3, GNPNAT1, RBM22, CRY2, MORN1, DTWD1, PDIA4, MMAB, SUGP2, DUSP6, MCRIP1, FANCI, ANKIB1, ASAP1, MSTO1, FBLN1, PBDC1, MRE11, STMN1,
HUWE1, CDC6, SMARCD2, FBF1, SNW1, MAP2K7, WDR70, ARSJ, PYROXD1, SURF1, MYBBP1A, EXOC7, EMC4, ARPC5L, DBNL, SMU1, RPS2, YKT6, CCNT1, TGS1, KLHL20, MRPL22, FBXL6, DDX52, TEX30,
LAMP1, PLSCR3, GSN, MKS1, RACK1, RPL9, DTYMK, SLC36A1, CNOT10, CHMP4B, SERHL, CLTA, FAM3C, TRMT6, USP39, NAP1L1, EIF3A, TRDMT1, FKBP5, ERI3, ATP23, INF2, WDR90, IRAK2, RABEP2,
RPL13, DCPS, CCDC77, FMN1, RPTOR, SLC26A2, ACTR3, LLPH, MRPL9, DNAJB12, APBB1IP, SUMO3, ADIPOR1, POLM, SEC61A2, DOCK4, EEIG2, TAF1C, HEXA, TSSC4, SEC31A, AAMP, SIAH2, NT5C3A, SENP3,
RBBP4, YTHDF2, USP16, VPS28, PDIA6, ZFP62, PSMD12, CYP20A1, GRN, HTRA2, NOC4L, RAVER1, TAF12, AXIN1, POGLUT1, GPC6, CDNF, UROD, RMDN3, SKIC3, RAB24, MAPK7, CHD1L, SF3B1, PLEKHA4,
FBXO38, PPIF, PEX11B, ANKRD46, PEG13, DDX47, PYCR1, NFYB, TXNDC16, THOC5, ZFC3H1, TCP11L2, FBXW8, RPS13, THEM4, MYL12A, DDX41, DNLZ, PDCD6, DCP2, SNAPC4, PSMC2, RRP12, MTCH1, MBOAT7,
MRPL43, NAA50, GCSH, STOM, TRAPPC9, SNHG7, ATP6V0A1, CDCA7L, SELENOS, MITD1, EDF1, TOMM70, ZRANB2, NES, CLTC, RPIA, MPHOSPH10, NOL6, DHRS7B, CLPP, TMC6, DHX40, RBBP5, RPL28, HSPE1,
TOP1MT, KLHDC3, JAGN1, G2E3, MAK16, CSF1, RPL10A, PCBD2, DHX35, ALMS1, TTLL4, SMARCAD1, METAP1D, TAF4B, SMPDL3B, AP4E1, WRNIP1, BOP1, VPS29, PHTF1, PLA2G2E, ATG5, ABCF1, DUS4L, WDR45B,
GPATCH4, POLR3F, RAD23A, SF3B3, LRR1, OST4, WDR77, SUB1, CAPRIN1, ERLIN1, SLC38A12, DNAJC5, FZD3, U2SURP, MATR3, LACTB2, MAGOHB, PSMB2, RPLP0, TFB2M, TTF1, KRIT1, KLHL22, NEURL2, CHCHD4,
HPS6, CDC42BPB, TUBE1, SNRPD3, ATP5MK, GADD45G, PHB1, CALM3, TFCP2, VAV2, NSFL1C, PIN4, RNF38, CTDP1, SRR, HSP90B1, GAK, NUFIP1, MRPL2, POM121, EBAG9, RBM25, CDC20, TMEM230, NUP37,
PSME3IP1, SPRYD4, SAR1A, YJU2, KLHDC4, CACNB3, TBP, EIF3G, AFG2A, GTF2A1, COMMD9, TOP2A, QTRT2, DDX21, PDK2, NOL12, MRPL17, TMEM234, HUS1, RANBP2, RPL14, ERH, AP1AR, DDOST, VRK1,
HOOK2, TARS1, STK11IP, AKAP1, CCT6A, DHX16, H2AX, ZFYVE16, PELO, PELP1, ASNS, LZTR1, DNAJC11, PRPF4, FAM171B, PSMC3IP, RANBP1, ZNF106, CDC42SE2, EIF3I, PPP1R15A, DHX8, CCZ1, GUSB, KIF11,
NT5M, THAP6, RPL22L1, METTL4, LUC7L, MCM3, SYS1, SF3A3, CAST, RPL38, EMC7, TRMT61B, TUBA4A, HSD17B7, TEX10, ERCC8, CHMP6, HBP1, GRWD1, RPS17, MTDH, CHID1, NFYA, TATDN1, SNAI1,
RPS19BP1, DXO, RPS27, SREK1IP1, MAX, S100A1, NUP62, TUBGCP6, GLB1, CDK20, RPS18, HEMK2, ENDOV, GCLM, LRRC57, CCNO, WDR18, OGG1, SCFD2, TDRKH, AGTRAP, ELP2, TRAPPC4, DRG1, CMC1,
PDCD11, EIF2A, UBA1, ATP5MC2, HDLBP, PRELID3A, AIMP2, CCDC43, QTGAL, CENPW, BARD1, TMEM138, RAD9A, SARM1, MIGA2, JPT1, PFAS, SNRNP40, NDUFS7, MTHFD1, MCM3AP, NOP10, HAT1, VPS25, SIL1,
DVL2, NUDT3, PIAS4, METTL17, PHF20, NDUFA10, MRTO4, ACADM, PGAM1, INTS2, CHKA, NAGK, DNAJC1, GLT8D2, TAF8, TRMT44, RPL37A, RABIF, LPIN3, MRI1, THOP1, FKBP10, FAM133B, RALB, VPS33A,
POLR1E, GPR155, NPM1, ORC3, OLR1, GOLGA3, IRAK1BP1, RNF14, OSGEP, TUT1, TRIB1, TCP1, RPL7, RPL39, GLE1, C12orf57, POLE4, TIMM50, RPL34, MRPL39, SRSF1, TRUB1, SNX8, ILK, GDPD1,
FRA10AC1, CERS6, EARS2, HLTF, ACTN1, EMG1, TBC1D5, UQCRQ, NARF, THAP7, RPS21, MTA2, NOL8, TOP1, GABARAP, DPP7, ESS2, TRPM7, TRAP1, JUNB, TTF2, POLDIP2, HASPIN, PLA2G6, PDIA5,
NLN, NELFB, ERAP1, AMN1, SEC24A, NAT10, RPSA, TIMM9, HAUS1, GOLT1B, DDX51, HILPDA, VAC14, TRNT1, EXOSC7, NCS1, TNPO3, NAA40, MECR, FUBP1, SNRPG, LRRC58, MT1A, RXYLT1, ATAD5,
SUFU, SNHG8, ANKRA2, KAT2A, PRMT5, SPCS1, ARFGAP2, BLM, RHEBL1, SLC39A6, TRMT10A, PRR13, TFDP2, ECT2, SRF, MBTPS1, RACGAP1, RAD51, PGGHG, DDX19A, MRPS34, YDJC, UTP18, SCAND1, MED18,
CCT8, NUFIP2, RPF2, STOML2, ADPRS, HCFC2, PPP2CB, SMARCC1, SLC16A13, PTRH1, PECR, MTX3, PTCD3, COG5, GCFC2, ERGIC1, SECISBP2, GOSR2, MRPS23, PIGC, MAP2K6, FBXL18, RAB5A, ALG3, TROAP,
ELAC2, UGGT1, APPBP2, BAHCC1, SLC35E3, SLC7A6OS, UBXN6, POLR3A, SRPK1, RFC3, SEPTIN10, PUS7L, DDX39A, NOB1, DHRS9, CCDC87, RNF185, PWP2, DENND6B, SMYD4, DUSP1, PHLDA1, SAMHD1, SGPP1, TIMM13,
TOR1B, ACP2, PMF1, HIRA, CD2BP2, ALG8, TOP3B, BHLHE41, NPC1, CTU1, OTUD4, KCTD7, ANAPC1, IDI1, DPH3, ATP5MF, RPL18A, ARRDC2, CABIN1, TSR1, LYAR, TRIM44, RAD17, MNS1, MRS2,
PPP1R12B, CASC3, CCAR1, CNTRL, MPDU1, DDX24, ADAT1, LAS1L
